Organism: Homo sapiens
Source: Enrichr library Rummagene signatures
Set type: gene sets mined from supplementary tables of open-access papers
Resource: https://rummagene.com/

Labelled down (1268):
AAAS, AAMP, ABCE1, ABCF1, ABHD11, ACADM, ACAT1, ACAT2, ACD, ACP1, ACTL6A, ACTR6, ADH5, ADI1, ADK, ADRM1, AHCTF1, AHSA1, AIFM1, AIMP1, AIMP2, AIP, AK2, AKR7A2, AKR7A3,
AKR7L, ALDOA, ALG5, ALG8, ALYREF, AMD1, ANAPC11, ANAPC5, ANKRD39, ANLN, ANP32A, ANP32B, ANP32CP, ANP32E, ANXA5, ANXA6, AP2S1, AP3S1, APEX1, APIP, AREG, ARHGAP11A, ARHGDIA, ARL1, ARL3,
ARL6IP1, ASCL2, ASF1B, ASPM, ASS1, ATAD2, ATG4B, ATIC, ATP1B3, ATP5F1A, ATP5F1B, ATP5F1C, ATP5F1D, ATP5IF1, ATP5MC1, ATP5MC3, ATP5MF, ATP5MG, ATP5MGL, ATP5MJ, ATP5PB, ATP5PD, ATP5PO, ATXN10, AURKA,
AURKAIP1, AURKB, B2M, BANF1, BARD1, BCAP31, BCAS2, BCAT2, BCL2, BCL2L12, BDH1, BEX3, BIRC5, BLVRA, BLVRB, BOD1, BOD1L2, BOLA1, BOLA3, BOP1, BRCA1, BRCA2, BRI3BP, BRIP1, BRIX1,
BRMS1, BSG, BTF3L4, BUB3, BUD23, C1D, C1QBP, CA12, CACYBP, CALM1, CALM2, CALM3, CALR, CALU, CARHSP1, CBX3, CBX5, CCAR1, CCDC124, CCDC137, CCDC170, CCDC34, CCDC47, CCDC85B, CCNA2,
CCNB1, CCNB2, CCT2, CCT3, CCT4, CCT5, CCT6A, CCT7, CCT8, CD320, CD47, CD99, CDC123, CDC20, CDC25B, CDC45, CDC5L, CDC6, CDCA3, CDCA4, CDCA5, CDCA8, CDK1, CDK4, CDK5RAP3,
CDKN3, CDT1, CDV3, CENPA, CENPE, CENPF, CENPH, CENPK, CENPM, CENPN, CENPU, CENPW, CEP55, CFL1, CHAC2, CHAF1A, CHCHD1, CHCHD2, CHCHD2P9, CHCHD3, CHCHD4, CHEK1, CHEK2, CHPT1, CHRNA5,
CINP, CIP2A, CISD1, CKAP2, CKLF, CKS1B, CKS2, CLDN3, CLDN7, CLIC3, CLNS1A, CLPP, CLSPN, CMC2, CMSS1, CNBP, CNPY3, COA3, COA6, COMMD10, COMMD4, COPB2, COPE, COPRS, COPS3,
COPS4, COPS5, COPS6, COPS8, COPS9, COQ5, COX11, COX17, COX5A, COX5B, COX6A1, COX6B1, COX6C, COX7B, COX8A, COXFA4, CPSF3, CRABP2, CREB3L4, CRELD2, CSE1L, CSTF1, CSTF2, CTNNAL1, CTU2,
CXXC5, CYB5A, CYBA, CYC1, CYCS, DAD1, DAZAP1, DBF4, DBI, DCAF13, DCPH1, DCPS, DCTN3, DCTPP1, DCXR, DDX18, DDX39A, DDX41, DDX46, DDX56, DEGS2, DEK, DEPDC1, DGCR6, DGCR6L,
DHCR7, DHFR, DHFR2, DHRS4, DHRS4L1, DHRS4L2, DHTKD1, DKC1, DLD, DLGAP5, DNAAF5, DNAJA1, DNAJC19, DNAJC7, DNAJC8, DNAJC9, DNMT1, DNPH1, DPM1, DPM2, DPY30, DRG1, DSCC1, DTD1, DTYMK,
DUT, DYNC2I2, DYNLL1, DYNLT2B, E2F1, EBNA1BP2, EBP, EBPL, ECH1, ECHS1, ECI1, ECI2, ECT2, EED, EEF1AKMT2, EEF1E1, EGR3, EID1, EIF1AX, EIF1AY, EIF2S1, EIF2S2, EIF3B, EIF3I, EIF3K,
EIF4A1, EIF4A3, EIF4E, EIF4G2, EIF5, EIF5A, EIF5AL1, EIF6, ELAC2, ELP5, EMC4, EMC6, EMC9, EMG1, EMP2, ENO1, ENSA, EPCAM, ERAL1, ERG28, ERH, ERI3, ERP29, ESD, ETFB,
EWSR1, EXOSC1, EXOSC2, EXOSC3, EXOSC4, EXOSC5, EXOSC8, EXOSC9, EZH2, F12, FABP5, FABP5P3, FAM162A, FAM216A, FANCG, FANCI, FARSA, FARSB, FASTKD4, FAU, FBL, FBP1, FBXO5, FDFT1, FDPS,
FEN1, FES, FH, FKBP3, FKBP4, FLYWCH2, FOXM1, FUBP1, FUCA2, FUS, G2E3, G3BP1, GADD45GIP1, GALE, GALK1, GANAB, GAPDH, GAR1, GCHFR, GDI2, GEMIN2, GEMIN6, GET1, GFRA1, GGCT,
GGH, GGNBP2, GINS2, GLA, GLO1, GLOD4, GLRX5, GMNN, GMPS, GNB1L, GNB2, GNL3, GNPNAT1, GON7, GOT1, GPATCH4, GPN3, GPSM2, GREB1, GRHPR, GRK6, GRSF1, GSTM3, GSTO1, GSTO2,
GTF3A, GTPBP4, GTPBP6, GTSE1, H1-0, H1-10, H2AC20, H2AJ, H2AX, H2AZ1, H2AZ2, H3-3A, H3-5, H4C1, H4C11, H4C12, H4C13, H4C14, H4C15, H4C16, H4C2, H4C3, H4C4, H4C5, H4C6,
H4C8, H4C9, HACD3, HADH, HARS1, HAT1, HAUS1, HAX1, HCFC1R1, HDAC1, HDAC2, HDGF, HDHD5, HELLS, HENMT1, HINT1, HINT2, HLTF, HMBS, HMCES, HMG20B, HMGB1, HMGB2, HMGB3, HMGN1,
HMGN2, HMGN3, HMMR, HNRNPA2B1, HNRNPA3, HNRNPAB, HNRNPC, HNRNPCL1, HNRNPCL2, HNRNPCL4, HNRNPD, HNRNPDL, HNRNPF, HNRNPH3, HNRNPK, HNRNPM, HNRNPR, HNRNPU, HPDL, HPF1, HPRT1, HSD17B10, HSP90AA1, HSP90AA4P, HSP90AB1,
HSP90AB3P, HSP90B1, HSP90B2P, HSPA14, HSPA1A, HSPA8, HSPA9, HSPBP1, HSPD1, HSPE1, HYLS1, IAH1, IDH3A, IDH3B, IFITM2, IFITM3, IFRD2, IGFBP4, IL20, IL24, ILF2, IMP3, IMP4, IMPA2, IMPDH1,
ING2, ISOC1, ISOC2, ISYNA1, ITGAE, ITGB3BP, ITPA, ITPK1, JTB, KCTD3, KHDRBS1, KHK, KIF11, KIF14, KIF20A, KIF20B, KIF22, KIF23, KIF2C, KIF4A, KIF4B, KIFC1, KLHDC3, KLHDC4, KNOP1,
KNSTRN, KPNA2, KPNB1, KRR1, KRT18, KRT19, KRT8, LAGE3, LAMP2, LAMTOR4, LAS1L, LBR, LDHA, LDOC1, LGALS3BP, LIG1, LIMS1, LMAN2, LMNB1, LMNB2, LRR1, LRRC45, LRRC59, LRWD1, LSM2,
LSM3, LSM4, LSM5, LSM6, LSM7, LUC7L3, LY6E, LYAR, MACROD1, MACROH2A1, MAD1L1, MAD2L1, MAGOH, MAGOHB, MANF, MAT2A, MATK, MAZ, MBD4, MCM10, MCM2, MCM3, MCM5, MCM6, MCM7,
MCRIP2, MCTS1, MCUB, MDH1, MDH2, MED24, MED30, MED31, MELK, MESD, MEST, METAP2, METTL26, METTL2A, METTL2B, MGMT, MGST1, MGST3, MICOS10, MIF, MIS18A, MIS18BP1, MKI67, MLEC, MLST8,
MMAB, MND1, MOCS2, MORF4L1, MORF4L2, MPC1, MPDU1, MPHOSPH6, MPHOSPH8, MPLKIP, MRFAP1, MRFAP1L1, MRGBP, MRM2, MRPL1, MRPL11, MRPL12, MRPL13, MRPL14, MRPL15, MRPL16, MRPL17, MRPL18, MRPL2, MRPL20,
MRPL21, MRPL22, MRPL24, MRPL27, MRPL28, MRPL3, MRPL32, MRPL34, MRPL35, MRPL36, MRPL37, MRPL39, MRPL4, MRPL40, MRPL41, MRPL46, MRPL47, MRPL48, MRPL50, MRPL51, MRPL52, MRPL55, MRPL57, MRPL58, MRPL9,
MRPS10, MRPS11, MRPS12, MRPS15, MRPS18B, MRPS18C, MRPS2, MRPS22, MRPS23, MRPS25, MRPS26, MRPS34, MRPS5, MRPS6, MRPS7, MRTO4, MSH2, MT1X, MT2A, MTCH1, MTCH2, MTDH, MTHFD1, MTRFR, MTX1,
MVD, MXD3, MYBL2, MYDGF, MZT1, MZT2A, MZT2B, NAA11, NAA38, NAA50, NAB2, NABP2, NAE1, NANS, NASP, NCAPH, NCAPH2, NDUFA1, NDUFA10, NDUFA12, NDUFA5, NDUFA6, NDUFA8, NDUFA9, NDUFAB1,
NDUFAF3, NDUFB10, NDUFB11, NDUFB3, NDUFB5, NDUFB6, NDUFB7, NDUFB8, NDUFB9, NDUFC1, NDUFC2, NDUFC2-KCTD14, NDUFS2, NDUFS3, NDUFS5, NDUFS6, NDUFS7, NDUFS8, NDUFV1, NDUFV2, NEDD8, NEK2, NELFCD, NELFE, NHERF1,
NHERF2, NHP2, NIF3L1, NIT2, NMB, NME1, NME3, NOC2L, NOC4L, NOL11, NOLC1, NOP16, NOP56, NOP58, NOSIP, NPM1, NPM3, NPW, NPY1R, NQO1, NQO2, NR2C2AP, NSL1, NSMCE4A, NT5C3A,
NTHL1, NTMT1, NUBP2, NUCKS1, NUCLEOLIN, NUDC, NUDCD2, NUDT1, NUDT15, NUDT21, NUDT5, NUDT8, NUF2, NUP37, NUP85, NUSAP1, NXT1, OAT, OAZ1, OIP5, ORC6, OSTC, OTUB1, PA2G4, PAF1,
PAFAH1B3, PAICS, PARD6B, PARK7, PARP1, PARPBP, PAXX, PBDC1, PBK, PCBP1, PCBP2, PCCB, PCLAF, PCMT1, PCNA, PCP4, PDCD5, PDHA1, PDHB, PDIA3, PDIA4, PDIA6, PDXK, PDZK1, PDZK1P1,
PEBP1, PFDN2, PFDN6, PFKL, PFKP, PGAM1, PGAM4, PGK1, PGP, PHB1, PHB2, PHF19, PHF5A, PHGDH, PIF1, PIH1D1, PIMREG, PIN1, PITHD1, PKIB, PKM, PKMYT1, PLK1, PM20D2, PMF1,
PMF1-BGLAP, PMPCA, PNKD, PNPT1, POLA2, POLD2, POLD3, POLE3, POLR1G, POLR2E, POLR2G, POLR2H, POLR2I, POLR2K, POLR2L, POLR3K, POP4, POP5, POP7, POR, PPA2, PPAN, PPAN-P2RY11, PPIA, PPIB,
PPIE, PPIF, PPIG, PPIL1, PPM1G, PPP1CA, PPP1CC, PPP4C, PPT1, PRC1, PRDX1, PRDX2, PRDX3, PRDX4, PRDX6, PRELID1, PRIM1, PRKDC, PRLR, PRMT1, PRMT5, PRMT6, PRPF19, PRPF31, PRPF38A,
PRR11, PSIP1, PSMA1, PSMA2, PSMA3, PSMA4, PSMA5, PSMA7, PSMB1, PSMB2, PSMB3, PSMB5, PSMB6, PSMB7, PSMC1, PSMC2, PSMC3, PSMC4, PSMC5, PSMC6, PSMD1, PSMD11, PSMD12, PSMD2, PSMD3,
PSMD4, PSMD6, PSMD7, PSMD8, PSME2, PSMG1, PSMG3, PSRC1, PTGES2, PTGES3, PTMA, PTMS, PTRH2, PTTG1, PTTG2, PTTG3P, PUF60, PWP1, PXMP2, PYCR1, RABL6, RAC3, RACGAP1, RAD21, RAD23A,
RAD51, RAD51AP1, RAD51C, RAE1, RAMP1, RAN, RANBP1, RBBP4, RBBP7, RBFA, RBM14, RBM14-RBM4, RBM17, RBM25, RBM42, RBMX, RBX1, RCC1L, RECQL4, REEP4, RFC2, RFC3, RFC4, RFC5, RHNO1,
RHOA, RHOT2, RMI2, RMND1, RNASEH2A, RNASEH2B, RNASEH2C, RNF26, RNF5, RNFT1, RNH1, RNPEP, RP9, RPA2, RPA3, RPF2, RPIA, RPL39L, RPN1, RPN2, RPP30, RPS26, RPS26P11, RPUSD1, RRM1,
RRM2, RRP1, RRP15, RRP7A, RRP7BP, RRP9, RSBN1L, RTCB, RTN3, RUSC1, RUVBL1, RUVBL2, S100A7, S100A7A, S100A7P3, SAC3D1, SACK1D, SAE1, SAP18, SAP30, SAPCD2, SAR1A, SAR1B, SASS6, SCD,
SDHA, SDHB, SDHC, SEC61G, SELENOT, SEPTIN11, SEPTIN7, SERBP1, SERTAD4, SET, SETSIP, SF3A3, SF3B2, SF3B4, SF3B5, SF3B6, SFPQ, SFXN1, SGO1, SGO2, SHMT1, SHMT2, SIAH2, SIGIRR, SIVA1,
SKA2, SKA3, SKIC8, SKP1, SLBP, SLC1A5, SLC25A10, SLC25A11, SLC25A19, SLC25A39, SLC25A5, SLC26A2, SLC27A5, SLC27A6, SLC29A1, SLC35B1, SLC38A1, SLC3A2, SLC7A5, SLF1, SLIRP, SMC1A, SMC2, SMC3, SMC4,
SMIM30, SMS, SNAPC2, SNRNP25, SNRNP40, SNRNP70, SNRPA, SNRPA1, SNRPB, SNRPB2, SNRPC, SNRPD1, SNRPD2, SNRPD3, SNRPE, SNRPF, SNRPG, SNRPGP15, SNU13, SOD1, SORD, SPC24, SPC25, SPCS1, SPCS2,
SPDEF, SPDL1, SPINT2, SPTSSA, SQLE, SRM, SRP68, SRP9, SRPK1, SRSF1, SRSF11, SRSF2, SRSF3, SRSF5, SRSF7, SS18L2, SSB, SSBP1, SSNA1, SSR3, SSRP1, STARD10, STARD7, STIP1, STMN1,
STOML2, STT3B, STUB1, SUB1, SUCLG1, SULT2B1, SUPT16H, SUV39H2, SYNCRIP, SYNE2, TACC3, TACO1, TAF9, TALDO1, TCOF1, TCP1, TECR, TEDC1, TELO2, TEX30, TFAM, TFAP2C, TFB2M, TFDP1, TFDP3,
TFF1, TFF3, TFRC, THAP11, THAP7, THOC3, THOC6, THOC7, THOP1, THRAP3, TIMCC, TIMELESS, TIMM10, TIMM17A, TIMM17B, TIMM50, TIMM8A, TK1, TKT, TMA16, TMBIM6, TMED10, TMED9, TMEM106C, TMEM11,
TMEM126B, TMEM160, TMEM170A, TMEM18, TMEM183A, TMEM183BP, TMEM205, TMEM38B, TMEM97, TMPO, TMX1, TOMM22, TOMM40, TOMM5, TOP1, TOP2A, TOPBP1, TPBG, TPD52L1, TPI1, TPR, TPX2, TRA2B, TRAP1, TRAPPC2L,
TRAPPC4, TRIM28, TRIP13, TRMT10C, TRMT112, TROAP, TRUB2, TSEN34, TSEN54, TSFM, TSN, TSPAN13, TSPAN4, TST, TTC39A, TTF1, TUBA1B, TUBA1C, TUBB, TUBB4B, TUBD1, TUBG1, TUFM, TXLNG, TXN,
TXNDC17, TXNL4A, TYMS, U2SURP, UBA1, UBA2, UBB, UBE2C, UBE2D3, UBE2L3, UBE2L5, UBE2N, UBE2NL, UBE2S, UBE2T, UBE2V2, UBTF, UCHL5, UHRF1, UMPS, UNC119, UNG, UQCC2, UQCC3, UQCR10,
UQCRC1, UQCRC2, UQCRFS1, UQCRFS1P1, UQCRH, UQCRHL, UQCRQ, USP1, USP39, UTP11, UTP18, UTP23, VBP1, VCP, VDAC3, VKORC1, VPS25, VPS29, VRK1, WBP11, WDR12, WDR18, WDR4, WDR46, WDR5,
WDR54, WDR74, WDR77, XBP1, XPO1, XRCC5, XRCC6, YBX1, YWHAH, YWHAQ, ZMPSTE24, ZNF326, ZNF511, ZNF703, ZNRD2, ZP3, ZWILCH, ZWINT

Gene list: PMC6718416-41467 2019 11721 MOESM5 ESM.xlsx-preAdapted SWNE down-Unnamed 0
Study: PMC6718416
